# NADH pyrophosphatase activity

Organism: Canis lupus familiaris
Source: Gene Ontology annotations
Aspect: molecular function
Evidence codes: IBA biological aspect of ancestor; IEA electronic annotation

Catalysis of the reaction: NADH + H2O = AMP + NMNH + 2 H+.

Genes annotated directly (4):
- A0A8I3N5V7: enables, IBA; IEA
- NUDT12 (nudix hydrolase 12): enables, IEA
- NUDT17 (nudix hydrolase 17): enables, IBA; IEA
- NUDT6 (nudix hydrolase 6): enables, IBA; IEA

Identifier: GO:0035529
Synonyms: NADH diphosphatase activity; NADH pyrophosphohydrolase activity
Parent terms: is a dinucleotide phosphatase activity
